microRNA set: AADN04009770.1
Species: Gallus gallus
Database: miEAA, miRBase Chromosomes precursor

microRNAs (1):
gga-mir-7478
